inner optic anlage dorsal proliferation zone
Drosophila melanogaster, Alliance of Genome Resources curated wild-type expression

Small zone of proliferating neuroblasts at the tip of the posterior shank of the inner optic anlage (Hofbauer and Campos-Ortega, 1990). Approximately 15000 cells are produced from this zone (Hofbauer and Campos-Ortega, 1990).

Identifier: FBbt:00001953
Parent terms: is a anlage; part of larval inner optic anlage

Genes expressed here (1):
- mars (mars): (third instar larval stage, RNA in situ) PMID:15261830
